# endoplasmic reticulum

Organism: Candida albicans SC5314
Source: Gene Ontology annotations
Aspect: cellular component
Evidence codes: IBA biological aspect of ancestor; IDA direct assay; IEA electronic annotation; IGI genetic interaction; ISA sequence alignment; ISO sequence orthology; ISS sequence or structural similarity

The irregular network of unit membranes, visible only by electron microscopy, that occurs in the cytoplasm of many eukaryotic cells. The membranes form a complex meshwork of tubular channels, which are often expanded into slitlike cavities called cisternae. The ER takes two forms, rough (or granular), with ribosomes adhering to the outer surface, and smooth (with no ribosomes attached).

Genes annotated directly (22):
- SEC20 (Sec20p): located in, IDA PMID:12471444 | is active in, IBA
- ERG5 (C-22 sterol desaturase): located in, ISS PMID:10390230
- CYP5 (peptidylprolyl isomerase family protein): located in, ISS PMID:12734798 | is active in, IBA
- ERG9 (bifunctional farnesyl-diphosphate farnesyltransferase/squalene synthase): located in, ISS PMID:14653518
- OLE1 (stearoyl-CoA 9-desaturase): located in, IDA PMID:15184585
- GTT11 (Gtt11p): located in, IDA PMID:20337724
- CSH3 (Csh3p): located in, IDA PMID:14756779; IEA
- ARV1 (sterol homeostasis protein): located in, IDA PMID:40801327 | is active in, IBA
- BIG1 (Big1p): located in, IDA PMID:16552067
- GPI2 (phosphatidylinositol N-acetylglucosaminyltransferase): located in, IDA PMID:40801327
- JEM1 (Jem1p): located in, IGI with SGD:S000004827, SGD:S000003609 PMID:18754794; ISS PMID:18754794 | is active in, IBA
- SEC61 (translocon subunit): located in, IGI PMID:15341916; IEA
- PEX19 (Pex19p): located in, ISO PMID:16978390
- KSR1 (3-dehydrosphinganine reductase): located in, IDA PMID:39213436
- MNS1 (mannosyl-oligosaccharide 1,2-alpha-mannosidase): located in, IDA PMID:19047746; ISA PMID:17933909 | is active in, IBA
- PEX11 (Pex11p): located in, ISO PMID:16978390
- YSY6: located in, IDA PMID:29544880; IEA | is active in, IBA
- PIS1: located in, IDA PMID:35227874
- ARE2 (sterol acyltransferase): located in, IDA PMID:15184069
- SPT14 (phosphatidylinositol N-acetylglucosaminyltransferase): located in, IDA PMID:40801327
- GPI19 (phosphatidylinositol N-acetylglucosaminyltransferase): located in, IDA PMID:40801327 | is active in, IBA
- ERG25 (methylsterol monooxygenase): located in, ISS PMID:10543744

Genes annotated directly: located in, IEA (9):
- CAALFM_C402240CA (uncharacterized protein)
- ROT1 (Rot1p)
- DAL4 (allantoin permease)
- AKR1 (palmitoyltransferase)
- FUR4 (uracil permease)
- SPF1 (ion-transporting P-type ATPase)
- CAALFM_C404090CA (calnexin)
- ALG7 (UDP-N-acetylglucosamine--dolichyl-phosphate N-acetylglucosaminephosphotransferase)
- CAALFM_C400410WA (uncharacterized protein)

Genes annotated directly: located in, IEA | is active in, IBA (6):
- CAALFM_C207010WA (uncharacterized protein)
- CAALFM_CR00870CA (palmitoyltransferase)
- CAALFM_CR08350WA (uncharacterized protein)
- CWH43 (Cwh43p)
- PMR1 (Ca(2+)/Mn(2+)-transporting P-type ATPase)
- SAC1 (phosphatidylinositol-3-phosphatase)

Genes annotated directly: is active in, IBA (114):
ALG1, AYR1, AYR2, BFR1, CAALFM_C101890CA, CAALFM_C102000WA, CAALFM_C103490WA, CAALFM_C103920CA, CAALFM_C104200CA, CAALFM_C110320WA, CAALFM_C113260WA, CAALFM_C201660CA, CAALFM_C205290CA, CAALFM_C209620WA, CAALFM_C209780CA, CAALFM_C210010CA, CAALFM_C300470WA, CAALFM_C301140WA, CAALFM_C301940CA, CAALFM_C301950CA, CAALFM_C302010CA, CAALFM_C303680WA, CAALFM_C304260WA, CAALFM_C304350CA, CAALFM_C304780CA,
CAALFM_C305550CA, CAALFM_C305680WA, CAALFM_C306990WA, CAALFM_C307740WA, CAALFM_C402460WA, CAALFM_C403920WA, CAALFM_C406740CA, CAALFM_C407200CA, CAALFM_C501440CA, CAALFM_C501470CA, CAALFM_C504050WA, CAALFM_C504340WA, CAALFM_C504860CA, CAALFM_C505210WA, CAALFM_C600760WA, CAALFM_C601120CA, CAALFM_C601130WA, CAALFM_C601300WA, CAALFM_C601460CA, CAALFM_C602680WA, CAALFM_C604340WA, CAALFM_C700760CA, CAALFM_C701480WA, CAALFM_C701720WA, CAALFM_CR05460WA,
CAALFM_CR06070WA, CAALFM_CR06170WA, CAALFM_CR08300CA, CAALFM_CR08640CA, CDC50, DAP1, DFG10, DIE2, DPM2, EMP24, ERG1, ERG2, ERG26, ERG28, ERG6, ERP5, ERV25, ERV29, ERV46, FAA2, FAA2-1, FAA2-3, FAA21, FAA4, GPI1,
GUP1, GWT1, HMX1, IRE1, KRE5, LAC1, LAG1, LEM3, LPT1, MMM1, NAG6, NSG2, OPI1, PDI1, PLB1, PLB2, PLB3, PLB4.5, PLB5, PMT1, PMT2, PMT4, PMT5, PMT6, RER2,
SCS7, SEC21, SIP3, SLC1, SPO1, SRT1, TCB1, TCB3, TSC13, UBC7, UFE1, USO1, VTC3, VTC4

Further genes annotated to more specific terms (151):
ABG1 ALG11 ALG5 ALG6 ALG8 ALG9 ALK8 CAALFM_C101400CA CAALFM_C102510WA CAALFM_C102760WA CAALFM_C104280CA CAALFM_C107440WA CAALFM_C109280WA CAALFM_C111600WA CAALFM_C111620WA CAALFM_C200320WA CAALFM_C200790CA CAALFM_C202800WA CAALFM_C203410WA CAALFM_C207810WA CAALFM_C208160CA CAALFM_C209290WA CAALFM_C210200WA CAALFM_C210790CA CAALFM_C302080WA
CAALFM_C302690CA CAALFM_C303760WA CAALFM_C304130WA CAALFM_C304360WA CAALFM_C305280CA CAALFM_C305840WA CAALFM_C306410CA CAALFM_C306750WA CAALFM_C307130WA CAALFM_C402420CA CAALFM_C402950CA CAALFM_C403130WA CAALFM_C404180CA CAALFM_C404440WA CAALFM_C404980WA CAALFM_C500040CA CAALFM_C501170WA CAALFM_C501410CA CAALFM_C502390CA CAALFM_C503120WA CAALFM_C503140CA CAALFM_C503430WA CAALFM_C504550WA CAALFM_C505020CA CAALFM_C505040WA
CAALFM_C600710WA CAALFM_C600890WA CAALFM_C601210WA CAALFM_C601370WA CAALFM_C604100WA CAALFM_C604370WA CAALFM_C701660CA CAALFM_C702470CA CAALFM_C703040WA CAALFM_C703050WA CAALFM_C703980WA CAALFM_CR00690CA CAALFM_CR00990WA CAALFM_CR01490CA CAALFM_CR02380CA CAALFM_CR03430WA CAALFM_CR04280CA CAALFM_CR05140WA CAALFM_CR05700CA CAALFM_CR07660CA CAALFM_CR08470WA CAALFM_CR10020CA CAALFM_CR10810CA CDC48 CDS1
CHO1 CHO2 CHS7 CWH41 CYB5 DOA10 DPM1 DPM3 ECM39 ECS3 EMP46 ERG11 ERG24 ERG251 ERG27 ERG3 ERG4 ERO1 FEN1 FEN12 GEF2 GPI13 GPI14 GPI15 GPI7
GPI8 GYP8 HLJ1 HMG1 HUT1 ICE2 IST2 KAR2 KAR5 KRE6 KRE62 LRO1 MCD4 MDM10 MDM12 MDM34 NUS1 OBPA OLE2 ORM1 OSH2 OSH3 OST1 PGA63 RCE1
ROT2 SAR1 SEC12 SEC22 SEC23 SEC24 SEC62 SEC63 SFH5 SKN1 SKN2 SLY41 SMP3 SPC2 SPC3 SRP101 SSH1 STE24 SUR2 TIP20 VTI1 WBP1 YBH3 YDC1 YEA4
ZRC1

Identifier: GO:0005783
Synonyms: ER
Parent terms: is a intracellular membrane-bounded organelle; part of cytoplasm; part of endomembrane system
Child terms with annotated genes: endoplasmic reticulum lumen (3); rough endoplasmic reticulum (8); endoplasmic reticulum exit site (8); perinuclear endoplasmic reticulum (12); endoplasmic reticulum subcompartment (161); endoplasmic reticulum protein-containing complex (45)
